Organism: Rattus norvegicus
Source: miEAA, KEGG mature

microRNAs (29):
rno-miR-103-3p, rno-miR-107-3p, rno-miR-124-3p, rno-miR-132-3p, rno-miR-133a-3p, rno-miR-133b-3p, rno-miR-139-5p, rno-miR-144-3p, rno-miR-146a-5p, rno-miR-17-5p, rno-miR-181a-5p, rno-miR-199a-5p, rno-miR-19b-3p, rno-miR-21-3p, rno-miR-21-5p, rno-miR-212-3p, rno-miR-216a-5p, rno-miR-26a-5p, rno-miR-26b-5p, rno-miR-27a-3p, rno-miR-290, rno-miR-29a-3p, rno-miR-30a-5p, rno-miR-30c-1-3p, rno-miR-350,
rno-miR-351-5p, rno-miR-384-5p, rno-miR-98-5p, rno-miR-9a-5p

microRNA set: Insulin resistance
